Organism: Arabidopsis thaliana
Source: Gene Ontology annotations
Aspect: molecular function
Evidence codes: EXP inferred from experiment; IDA direct assay; IEA electronic annotation; ISS sequence or structural similarity

Genes annotated directly (4):
- AARE (acylaminoacyl-peptidase-like protein): enables, EXP PMID:12966075; IEA
- GGH1 (gamma-glutamyl hydrolase 1): enables, IDA PMID:15961386; IEA
- GGH3 (gamma-glutamyl hydrolase 3): enables, IEA
- GGH2 (gamma-glutamyl hydrolase 2): enables, IDA PMID:15961386; IEA; ISS

Further genes annotated to more specific terms (10):
ASPGB1, ASPGA1, GGP1, AT5G61540, AT1G23440, GGT1, GGT4, GGT2, GGT3, AT1G56700

GO term: omega peptidase activity
Catalysis of the cleavage of non-standard peptide bonds releasing substituted amino acids such as pyroglutamate or cleave isopeptide bonds, such as many deubiquitinating enzymes.
Identifier: GO:0008242
Parent terms: is a peptidase activity
Child terms with annotated genes: beta-aspartyl-peptidase activity (3); pyroglutamyl-peptidase activity (2); gamma-glutamyl-peptidase activity (4); glutathione gamma-glutamate hydrolase (4)
